Compound: DOCOSANOL
Species: Homo sapiens
Database: DGIdb

Targets (8):
- GC (GC vitamin D binding protein): inhibitor; ChEMBL
- GH1 (growth hormone 1): inhibitor; ChEMBL
- GK (glycerol kinase): inhibitor; ChEMBL
- GNAI1 (G protein subunit alpha i1): inhibitor; ChEMBL
- GYPC (glycophorin C (Gerbich blood group)): inhibitor; ChEMBL
- PAEP (progestagen associated endometrial protein): inhibitor; ChEMBL
- PPP1R3A (protein phosphatase 1 regulatory subunit 3A): inhibitor; ChEMBL
- PPP1R3B (protein phosphatase 1 regulatory subunit 3B): inhibitor; ChEMBL
